Transcription factor: SHOX2 (SHOX homeobox 2)
Species: Homo sapiens
Database: ChEA3 tissue library, other lower GI
Content: genes co-expressed with the factor in samples of this tissue

Co-expressed genes (300):
UBLCP1, NR2F2, TSLIG3A, LAPTM4A, PCDHB7, PCDHA3, PRDM8, JAZF1, FAM162B, CLEC2B, C1QTNF7, CDK2AP1, DPY19L2P4, SLC9B2, MOSPD1, MINAR1, GSPT2, NUDT11, COPS8, SMIM10, GOLGA7, BAG2, PRRX1, LATS2, LINC02693,
B4GALNT1, GNG10, TAF7L, IKBIP, NALF1, SGCB, RECK, EID1, ELOVL4, EDA2R, ZMAT3, POGLUT2, MAGEE1, SPATA22, PATE2, EIF5A2, CAP2, OSTC, PSMD5, TFAP2C, MBLAC2, ARF4, PRRG1, ELOVL5, CDO1,
HOXD10, YIPF5, ANGPT1, ZNF449, RP11-598P20.3, KCNK2, COL8A1, PID1, FAS, KCNA6, NAP1L5, SH3BGRL, MMGT1, CD109, RBM24, PCYOX1, CHN1, PHTF2, MBNL2, STS, SERINC3, LY96, PCDHA1, AZI2, RP11-365F18.6,
TAF9B, CLIC4, C1D, TIPRL, RHOQ, CNIH1, TICAM2, SEC63, PXK, NIPSNAP3B, AC018892.3, C2orf66, NUDT10, H2BW2, DDR2, RBMS1, PLPPR4, FAP, PCNP, RP11-468H14.1, DPM1, PEAR1, GRPR, DOK6, SPART,
MORF4L2, RP5-1142J19.2, ITGBL1, TRERF1, GPNMB, ATP6AP2, UBE2V2, IFI16, UBE2E2, PWWP3B, UBQLN2, QPCT, RIMOC1, PABPC5, PCDH10, RP11-686D22.3, HOXA9, ARL14EP, RPL23AP7, SNAI2, DCTN6, LRCH2, ARMCX1, TRAM1L1, ARL1,
STX2, RP11-114F3.5, PPP6C, BHMT2, ZEB1, PCDHGA2, RBPJ, GRIA3, ZSCAN12P1, FAM171B, TRPC3, OR10AE1P, CLMP, PRPS2, XPOT, PCDHGB7, STRAP, TRIM5, CDADC1, ADAMTS12, UFSP2, OPN1SW, RP11-38C17.1, AC073415.2, F2R,
DUX4, TMEM230, ARMCX2, SRR, GSTA4, PHKA1, AC016753.1, WASF1, MRPS10, KIF26B, ZHX1, SPIRE1, TMEM26, ABCC4, OSTCP1, MDFIC, DUXAP8, THAP1, KIFBP, RP11-390G14.1, BTF3L4, UBE2D1, PCDHB8, SAP30, HTR2B,
VBP1, LTV1, TWSG1, SOCS5, MSANTD3, BBS10, PABIR1, TMEM263, RP11-463D19.2, IRX2-DT, MKX, UBE2E1, PPM1AP1, NBEAP3, GPR137B, SPTSSA, TRPC1, VEGFC, TMEM39A, CFAP97, CD274, BMS1P16, RP4-635E18.9, C8orf48, RAB5A,
TP53TG3B, PRTFDC1, FERP1, ANKRD26P1, SGPP1, DUTP6, ATP5PBP5, IRX2, RYBP, CABCOCO1, FRMD6, SMIM17, LDLRAD3, AC008746.5, VAMP7, VN1R81P, CALM2P2, SPATA31H1, CTC-325H20.7, FOXD4L5, RAB18, CBLL1, EHD3, SAR1A, PCDHB4,
TSPYL4, TMX1, RAB28, CUL4B, LRP12, VN1R83P, RP11-46I8.1, SLC25A36P1, SETP17, PLSCR4, AC136352.3, SKA2, NAP1L2, PRNP, RAB6C, HS3ST3A1, POLR2M, CATSPERE, SSB, MCF2, ADRA1D, PIGK, OTULINL, BPGM, SRP68P3,
SNRPGP15, MASP1, RECQL, RP11-562I5.2, UBE2A, RP11-255H23.5, WNT16, POLR1F, EIF3EP1, HOXD13, RP11-116B13.1, RP11-674E16.1, C8orf88, MAP9, RP13-565O16.2, SLC36A4, PEX12, MTCO3P39, RSL24D1, F2RL2, FGF7, MSH4, SPATA9, RP11-566K19.5, RPS23P5,
ARL2BP, RFXAP, RBM18, RP11-242D8.2, SETD7, EBAG9P1, DNAJB5P1, APH1B, AL138706.1, KCND2, FOXJ2, ANTXR1, SELENOF, AK3P2, DIMT1, CASP12, RP13-210D15.8, CTD-2124B8.2, TIMM17A, CCDC71L, OSTM1, TIMM10B, RP11-18O15.1, PDE7B, FGF8
